Organism: Mus musculus
Source: miEAA, miRBase Seed family mature

microRNAs (1):
- mmu-miR-6961-3p

microRNA set: CCUCUUU
